# NADH binding

Organism: Xenopus tropicalis
Source: Gene Ontology annotations
Aspect: molecular function
Evidence codes: IBA biological aspect of ancestor

Binding to the reduced form, NADH, of nicotinamide adenine dinucleotide, a coenzyme involved in many redox and biosynthetic reactions.

Genes annotated directly (1):
- qdpr (quinoid dihydropteridine reductase): enables, IBA

Identifier: GO:0070404
Synonyms: NAD (reduced) binding; reduced NAD binding; reduced nicotinamide adenine dinucleotide binding
Parent terms: is a anion binding; is a NAD binding
